# congenital hypomyelinating neuropathy 3

Organism: Danio rerio
Source: Alliance of Genome Resources disease annotations
Evidence codes: IEA electronic annotation

A congenital hypomyelinating neuropathy characterized by polyhydramnios, severe hypotonia, profoundly impaired psychomotor development, severely decreased nerve conduction properties, hypomyelination, and cerebral and cerebellar atrophy that has material basis in homozygous or compound heterozygous mutation in the CNTNAP1 gene on chromosome 17q21. Contractures may also manifest.

Associated genes (1):
- cntnap1 (contactin associated protein 1): implicated via orthology, IEA based on CNTNAP1 (Hsa)

Identifier: DOID:0070680
Synonyms: CHN3
Parent terms: is a autosomal recessive disease; is a congenital hypomyelinating neuropathy
